chronic recurrent multifocal osteomyelitis
Xenopus laevis, Alliance of Genome Resources disease annotations

An osteomyelitis characterized by multiple foci of painful swelling of bones, mainly in the metaphyses of the long bones, in addition to the pelvis, the shoulder girdle and the spine.

Identifier: DOID:0060645
Synonyms: chronic multifocal osteomyelitis; chronic osteomyelitis; CMO; CRMO
Parent terms: is a spinal disease; is a osteomyelitis
Child terms with annotated genes: Majeed syndrome (2)
Evidence codes: IEA electronic annotation

Associated genes (1):
- il1r1.S (interleukin 1 receptor type 1 gene 1 S homeolog): implicated via orthology, IEA based on IL1R1 (Hsa)

Further genes annotated to more specific terms (2):
- lpin2.L (lipin 2 L homeolog)
- lpin2.S (lipin 2 S homeolog)
